# von Willebrand's disease

Organism: Rattus norvegicus
Source: Rat Genome Database disease ontology annotations
Evidence codes: IMP mutant phenotype; ISO sequence orthology; ISS sequence or structural similarity

A hemophilia that is a hereditary abnormality which slows the blood clotting process. It arises from a qualitative or quantitative deficiency of von Willebrand factor (vWF), a multimeric protein that is required for platelet adhesion.

Genes annotated directly (4):
- F3 (coagulation factor III, tissue factor): ISO PMID:4546024
- Vwf (von Willebrand factor): IMP PMID:31989086; ISO from ClinVar PMID:10669167; ISO from GAD PMID:15118671; 1 more | treatment, ISO PMID:26239086
- Vwf<em1Mcwi>: IMP PMID:31989086
- Tubb1 (tubulin, beta 1 class VI): ISO from ClinVar PMID:25741868

Further genes annotated to more specific terms (6):
- Cdh15 (cadherin 15)
- F8 (coagulation factor VIII)
- Gp1ba (glycoprotein Ib platelet subunit alpha)
- Itga2 (integrin subunit alpha 2)
- Itga2b (integrin subunit alpha 2b)
- Plat (plasminogen activator, tissue type)

Identifier: DOID:12531
Synonyms: Angiohemophilia; angiohemophilias; HEREDITARY VON WILLEBRAND DISEASE; Vascular Hemophilia; Vascular Hemophilias; vascular pseudohemophilia
Parent terms: is a hemophilia; is a blood platelet disease; is a Inherited Blood Coagulation Disease; is a Coagulation Protein Disorders
Child terms with annotated genes: von Willebrand's disease 1 (5); von Willebrand's disease 2 (3); von Willebrand's disease 3 (1); platelet-type bleeding disorder 3 (1); Von Willebrand Factor, Deficiency (1)
